# HP_NEOPLASM_OF_THE_COLON

Organism: Homo sapiens
Source: MSigDB 2026.2.Hs, Human Phenotype Ontology

Neoplasm of the colon

Members (103):
RPS10, AKT1, PTEN, RPL5, FOXE1, RPS27, BUB1B, RPL27, PMS2, TGFBR2, RPS24, DLC1, MDM2, RPS7, MINPP1, BAX, SMAD4, MBD4, AAGAB, SMAD7, C1S, MCC, TSR2, SDHC, ADA2,
EPCAM, CEP57, PALB2, KRAS, ENG, MUTYH, RPS20, MSH2, MLH1, RPS29, BRCA1, BRCA2, SEMA4A, NRAS, RABL3, AURKA, HEATR3, MAD1L1, STK11, ATM, RPL26, BLM, EP300, GATA1, RNF43,
RPL31, BUB1, RPL8, MSH3, PIK3CA, TP53, MLH3, BRAF, KIT, BMPR1A, BUB3, RPS26, RPS19, SDHB, CCND1, RPS17, SDHA, TLR2, FGFR3, CHEK2, CTNNB1, RPL18, POLD1, PTPN12, GREM1,
PTPRJ, APC, MSH6, NTHL1, NF1, AXIN2, PMS1, RPL11, DCC, PALLD, RAD54B, COL14A1, RPS15A, CDKN2A, PDGFRL, TRIP13, RPL9, RPL35A, RPL15, SRC, PDGFRA, FLCN, NPAT, HABP2, POLE,
RPL35, RPS28, PLA2G2A

Exact source: HP:0100273
